Organism: Homo sapiens
Source: Probes & Drugs

Targets (29):
- GAK (cyclin G associated kinase): biochemical pActivity 6.32
- HDAC6 (histone deacetylase 6): inhibitor; biochemical pActivity 8.29
- LCK (LCK proto-oncogene, Src family tyrosine kinase): biochemical pActivity 5.23
- HDAC3 (histone deacetylase 3): inhibitor; biochemical pActivity 8.04
- EGFR (epidermal growth factor receptor): inhibitor, modulator; biochemical pActivity 8.62; cellular pActivity 7.75; drug target
- ABL1 (ABL proto-oncogene 1, non-receptor tyrosine kinase): biochemical pActivity 5.54
- HDAC2 (histone deacetylase 2): inhibitor; biochemical pActivity 7.9
- HDAC8 (histone deacetylase 8): inhibitor; biochemical pActivity 7.1
- HDAC10 (histone deacetylase 10): inhibitor; biochemical pActivity 7.58; cellular pActivity 6.4
- ERBB2 (erb-b2 receptor tyrosine kinase 2): inhibitor, modulator; biochemical pActivity 7.8; cellular pActivity 6.73
- HDAC4 (histone deacetylase 4): inhibitor; biochemical pActivity 7.88
- SRC (SRC proto-oncogene, non-receptor tyrosine kinase): biochemical pActivity 4.96
- MAP3K1 (mitogen-activated protein kinase kinase kinase 1): biochemical pActivity 5.89
- AK2 (adenylate kinase 2): biochemical pActivity 5.99
- FLT3 (fms related receptor tyrosine kinase 3): biochemical pActivity 5.82
- FGFR2 (fibroblast growth factor receptor 2): biochemical pActivity 5.46
- HDAC7 (histone deacetylase 7): inhibitor; biochemical pActivity 6.43
- HDAC1 (histone deacetylase 1): inhibitor; biochemical pActivity 8.35
- HDAC11 (histone deacetylase 11): biochemical pActivity 8.36; cellular pActivity 6.33
- RIPK2 (receptor interacting serine/threonine kinase 2): biochemical pActivity 5.96
- LYN (LYN proto-oncogene, Src family tyrosine kinase): biochemical pActivity 6.08
- HDAC9 (histone deacetylase 9): inhibitor; biochemical pActivity 7.17
- FECH (ferrochelatase): biochemical pActivity 5.54
- NME2 (NME/NM23 nucleoside diphosphate kinase 2): biochemical pActivity 6.85
- STK10 (serine/threonine kinase 10): biochemical pActivity 4.24
- RET (ret proto-oncogene): biochemical pActivity 5.5
- BUB1 (BUB1 mitotic checkpoint serine/threonine kinase): biochemical pActivity 6.02
- KDR (kinase insert domain receptor): biochemical pActivity 6.07
- HDAC5 (histone deacetylase 5): inhibitor; biochemical pActivity 7.94

Compound: CUDC-101
